Organism: Xenopus laevis
Source: Gene Ontology annotations
Aspect: cellular component
Evidence codes: IEA electronic annotation

Genes annotated directly (2):
- pam16.L: part of, IEA
- pam16.S: part of, IEA

GO term: PAM complex, Tim23 associated import motor
Protein complex located on the matrix side of the mitochondrial inner membrane and associated with the TIM23 mitochondrial import inner membrane translocase complex (GO:0005744); ATPase motor activity to drive import of proteins into the mitochondrial matrix.
Identifier: GO:0001405
Synonyms: mitochondrial import motor; PAM complex; pre-sequence translocase-associated import motor; presequence translocase-associated import motor
Parent terms: is a inner mitochondrial membrane protein complex; part of TIM23 mitochondrial import inner membrane translocase complex; part of mitochondrial matrix
